Organism: Gallus gallus
Source: Gene Ontology annotations
Aspect: biological process
Evidence codes: IEA electronic annotation

Genes annotated directly (1):
- ABL1 (ABL proto-oncogene 1, non-receptor tyrosine kinase): involved in, IEA

GO term: positive regulation of phospholipase C/protein kinase C signal transduction
Any process that activates or increases the frequency, rate or extent of phospholipase C/protein kinase C signal transduction.
Identifier: GO:0141214
Synonyms: positive regulation of PLC/PKC signal transduction
Parent terms: is a positive regulation of intracellular signal transduction
Regulates: positively regulates phospholipase C/protein kinase C signal transduction
